# Kinome_454

Organism: Homo sapiens
Source: DSigDB
Evidence: kinase inhibitor profiling, Roche panel

Targets (18):
- FLT1 (fms related receptor tyrosine kinase 1): Ki 0.501187 nM
- LYN (LYN proto-oncogene, Src family tyrosine kinase): Ki 3.16228 nM
- AXL (AXL receptor tyrosine kinase): Ki 1.99526 nM
- NTRK1 (neurotrophic receptor tyrosine kinase 1): Ki 6.30957 nM
- ABL1 (ABL proto-oncogene 1, non-receptor tyrosine kinase): Ki 3.98107 nM
- KIT (KIT proto-oncogene, receptor tyrosine kinase): Ki 7.94328 nM
- CSF1R (colony stimulating factor 1 receptor): Ki 10.0 nM
- RET (ret proto-oncogene): Ki 3.16228 nM
- NTRK2 (neurotrophic receptor tyrosine kinase 2): Ki 10.0 nM
- LCK (LCK proto-oncogene, Src family tyrosine kinase): Ki 1.0 nM
- BLK (BLK proto-oncogene, Src family tyrosine kinase): Ki 1.58489 nM
- FLT4 (fms related receptor tyrosine kinase 4): Ki 3.16228 nM
- ROS1 (ROS proto-oncogene 1, receptor tyrosine kinase): Ki 1.99526 nM
- FRK (fyn related Src family tyrosine kinase): Ki 3.16228 nM
- MAP4K2 (mitogen-activated protein kinase kinase kinase kinase 2): Ki 12.5893 nM
- SLK (STE20 like kinase): Ki 7.94328 nM
- AURKA (aurora kinase A): Ki 7.94328 nM
- KDR (kinase insert domain receptor): Ki 6.30957 nM
